Organism: Homo sapiens
Source: Human Phenotype Ontology gene annotations

Genes with this phenotype in their diseases (5):
- KDM6B (lysine demethylase 6B): neurodevelopmental disorder with coarse facies and mild distal skeletal abnormalities (OMIM:618505, 1/6)
- MED25 (mediator complex subunit 25): Basel-Vanagaite-Smirin-Yosef syndrome (ORPHA:464738, occasional)
- PTPRF (protein tyrosine phosphatase receptor type F): breasts and/or nipples, aplasia or hypoplasia of, 2 (OMIM:616001, 1/2)
- SIN3A (SIN3 transcription regulator family member A): chromosome 15q24 deletion syndrome (OMIM:613406, 1/11)
- SPRED1 (sprouty related EVH1 domain containing 1): Legius syndrome (ORPHA:137605, very rare)

Phenotype: Male urethral meatus stenosis
An abnormal narrowing of the urethral opening (meatus) of the penis.
Identifier: HP:0032077
Synonyms: Meatal stenosis; Meatus stenosis
Parent terms: is a Urethral stenosis; is a Abnormal male urethral meatus morphology
